Set: GOBP_CELLULAR_RESPONSE_TO_REACTIVE_NITROGEN_SPECIES
Species: Mus musculus
Database: MSigDB 2026.2.Mm, GO biological process
Description: cellular response to reactive nitrogen species
Exact source: GO:1902170

Members (20):
Crk, Aqp1, Rasd1, Dpep1, Map3k5, Gucy1b1, Cflar, Foxo1, Traf2, Mapk8, Stat6, Thap4, Bcar1, Mtr, Hnrnpd, Ptpn1, Ccna2, Kcnc2, Thbs1, Atp5f1a
